vascular wound healing
Homo sapiens, Harmonizome dataset GO Biological Process Annotations 2023

Blood vessel formation when new vessels emerge from the proliferation of pre-existing blood vessels and contribute to the series of events that restore integrity to damaged vasculature. (Gene Ontology, GO_0061042)

Link: http://amigo.geneontology.org/amigo/term/GO_0061042
Set type: biological process
Association: gene-biological process associations from curated gene annotations
Measurement: association by literature curation

Genes (7):
GATA2 VEGFA KDR NDNF CD34 MCAM ADIPOR2
